ERCC4 (Homo sapiens): relations recorded in curated interaction databases

ERCC4 interacts with ALYREF (BioGRID) [PMID 22939629]; ANGEL1 (BioGRID) [PMID 33961781]; AP5B1 (BioGRID) [PMID 33961781]; BCAR1 (BioGRID) [PMID 33001583]; BRCA1 (IntAct/BioGRID) [PMID 29656893]; C10orf55 (IntAct/BioGRID) [PMID 26186194, 28514442, 33961781]; CABIN1 (BioGRID) [PMID 33961781]; CAMK2G (BioGRID) [PMID 33961781]; CDC7 (BioGRID) [PMID 35271311]; CDK7 (BioGRID) [PMID 35271311]; DCAF1 (IntAct) [PMID 24412650]; DCAF7 (BioGRID) [PMID 31493872]; DDA1 (BioGRID) [PMID 37689310]; DDB1 (IntAct) [PMID 24412650]; EGFR (IntAct/BioGRID) [PMID 24780295]; EGLN3 (IntAct/BioGRID) [PMID 26972000]; EME1 (IntAct) [PMID 17289582, 24412650]; ERCC1 (BIND/IntAct/DIP/BioGRID/HPRD) [PMID 8197175, 9013642, 9722633, 10413517, 11160918, 14706347 and 27 more]; ERCC6 (BioGRID) [PMID 20541997]; FANCA (BioGRID/HPRD) [PMID 12571280]; FANCD2 (BioGRID) [PMID 24794430, 31180492]; FANCG (BioGRID) [PMID 20518486]; FBXO38 (BioGRID) [PMID 30804394]; GTF2H1 (BioGRID/HPRD) [PMID 11259578]; GYPB (IntAct/BioGRID) [PMID 28514442, 33961781].
ERCC4 interacts with H2BC10 (BioGRID) [PMID 34079125]; H2BC4 (BioGRID) [PMID 34079125]; H2BC6 (BioGRID) [PMID 34079125]; H2BC7 (BioGRID) [PMID 34079125]; H2BC8 (BioGRID) [PMID 34079125]; HERC2 (DIP) [PMID 26503038]; HNF4A (IntAct/BioGRID) [PMID 35140242]; HSPD1 (IntAct/BioGRID) [PMID 30021884]; IFT52 (BioGRID) [PMID 33961781]; KIF11 (BioGRID) [PMID 22353549]; KPNA1 (BioGRID) [PMID 33961781]; LYAR (BioGRID) [PMID 26344197]; MAD2L1 (BioGRID) [PMID 33961781]; MDC1 (IntAct/BioGRID) [PMID 29656893]; MSH2 (BioGRID) [PMID 14706347]; MUS81 (IntAct/BioGRID) [PMID 24412650, 28514442, 33961781]; NAP1L3 (BioGRID) [PMID 33961781]; NEDD8 (IntAct) [PMID 18274552]; NFKBID (IntAct/BioGRID) [PMID 28514442, 33961781]; NTRK1 (BioGRID) [PMID 25921289]; PARP1 (BioGRID) [PMID 34079125]; PBK (BioGRID) [PMID 33961781]; PDCD11 (BioGRID) [PMID 33961781]; PIAS4 (BioGRID) [PMID 33961781]; PLK1 (IntAct/BioGRID) [PMID 19596235, 25659891, 28514442, 32707033, 33961781].
ERCC4 interacts with POLR2A (BioGRID) [PMID 16916636]; PRAME (BioGRID) [PMID 33961781]; PRKN (BioGRID) [PMID 35256949]; PRPF19 (DIP) [PMID 26503038]; PTGES3 (BioGRID) [PMID 33961781]; RAD52 (BioGRID/HPRD) [PMID 14734547]; RNF4 (BioGRID) [PMID 29180619]; RNF8 (IntAct/DIP) [PMID 26503038]; RPA1 (BioGRID) [PMID 9013642, 21875596]; RPA2 (BioGRID) [PMID 21875596]; RTEL1 (BioGRID) [PMID 32398829]; RUVBL2 (DIP) [PMID 26503038]; SHLD2 (BioGRID) [PMID 30154076]; SIRT6 (BioGRID) [PMID 34244565]; SKAP2 (BioGRID) [PMID 33961781]; SLX1A (IntAct/BioGRID) [PMID 19595721, 19596235, 19596236]; SLX1B (IntAct/BioGRID) [PMID 19595721, 19596235, 19596236]; SLX4 (IntAct/BioGRID/HPRD) [PMID 19595721, 19595722, 19596235, 19596236, 21240275, 22902628 and 12 more]; SLX4IP (IntAct/BioGRID) [PMID 19596235, 31495888]; SPTA1 (BioGRID) [PMID 12571280, 16889989]; SPTAN1 (BioGRID/HPRD) [PMID 11401546, 12571280]; STAG2 (IntAct/BioGRID) [PMID 24981860]; SUMO2 (BioGRID) [PMID 19394292, 25533185]; TACC1 (IntAct/BioGRID) [PMID 32296183]; TADA2A (BioGRID) [PMID 20508642].
ERCC4 interacts with TAF1 (BIND) [PMID 12808131]; TERF2 (HPRD) [PMID 19596236]; TERF2IP (BioGRID) [PMID 34079125]; TP53BP1 (IntAct/BioGRID) [PMID 29656893]; TPR (DIP) [PMID 26503038]; TRIM37 (BioGRID) [PMID 33961781]; TRIM67 (BioGRID) [PMID 36215168]; UBE2B (BioGRID) [PMID 22939629]; UHRF1 (BioGRID) [PMID 25818288]; USP45 (BioGRID) [PMID 25538220]; VIRMA (BioGRID) [PMID 29507755]; VPS26A (BioGRID) [PMID 22939629]; XPA (IntAct/BioGRID) [PMID 9013642, 26186194, 28514442, 33961781]; XPC (IntAct) [PMID 19279666]; ZBTB16 (BioGRID) [PMID 14657020]; ZFC3H1 (IntAct/BioGRID) [PMID 28514442, 33961781]; ZMYM2 (BioGRID) [PMID 32891193]; ZNF423 (BioGRID) [PMID 33961781].
ERCC4 is in a complex with ERCC1 (IntAct/CORUM) [PMID 8197175, 9525876, 14681455, 14706347, 14734547, 16076955 and 3 more]; MSH2 (CORUM) [PMID 14706347]; RAD52 (CORUM) [PMID 14734547]; XPA (CORUM) [PMID 8197175].